stearic acid binding
Mus musculus, Gene Ontology annotations

Binding to stearic acid, the 18-carbon saturated fatty acid octadecanoic acid.

Identifier: GO:0070540
Parent terms: is a long-chain fatty acid binding
Aspect: molecular function
Evidence codes: ISO sequence orthology

Genes annotated directly (2):
- Hnf4a (hepatic nuclear factor 4, alpha): enables, ISO
- Pitpna (phosphatidylinositol transfer protein, alpha): enables, ISO
